Gene set: Dysequilibrium syndrome
Species: Homo sapiens
Database: Enrichr library Rare Diseases GeneRIF Gene Lists
Set type: genes associated with a disease
Resource: https://www.ncbi.nlm.nih.gov/gene/about-generif

Genes (9):
SNX14, VWA3B, CA8, TRAPPC9, WWOX, LHFPL5, WDR81, VLDLR, ATP8A2
